Organism: Homo sapiens
Source: ChEA3 tissue library, breast
Content: genes co-expressed with the factor in samples of this tissue

Co-expressed genes (300):
HOXC8, HOXC9, HOXC4, TMEM175, PRRT2, RAD17P1, IDUA, ZNF692, ACAP3, WDR90, HOXC5, NFATC4, MAPK8IP3, NPIPA7, SLC49A3, CPNE7, RHPN1, CHKB-CPT1B, DENND6B, MYL5, RTEL1-TNFRSF6B, NPRL3, MAMDC4, HOXB4, DGAT1,
NPIPB3, RAB11FIP3, CPT1B, RAB40C, CH17-39B16.5, RHOT2, PKD1P6, CCDC78, TSC2, TELO2, KIFC2, HDAC10, DMPK, THBS3, PIDD1, UBALD1, PPP1R16A, RP11-231C14.4, SPPL2B, LMF2, NPIPA1, LMF1, PNKP, ATG4B, AC093838.4,
TTLL3, DOC2A, P3H3, NOXA1, SPDYE10, ZNF205, PPP6R2, CHTF18, CLCN7, NUMBL, AGAP6, SMARCD3, AGAP5, HAGHL, AKAP17A, AC138969.4, PILRB, ZC3H13, APBB3, MAPK15, CLK2, PRR36, PTOV1, SHOX2, WASH2P,
SPON2, WASH7P, ADAMTS10, CDCA4P4, INTS3, SFSWAP, ADAMTS13, TCIRG1, RCN3, MICALL2, RGL3, MIB2, E4F1, RP11-974F13.5, PIGQ, HSF4, RGS11, CYP21A2, TRMT2A, MATCAP1, MUM1, CAPN15, HOXB3, LMNTD2, EME2,
TPM2, RP11-616K22.1, GLI4, TNK2, RP11-1212A22.4, MEIS3, MYO15B, SCNN1D, DHX34, TUBGCP6, MXD4, DNASE1L2, JMJD8, ZFTRAF1, LZTR1, TNFRSF14, NPDC1, PLXNB1, RP11-1212A22.1, MAP1LC3A, FAM156B, SHARPIN, CCDC191, RASSF7, MBD6,
D2HGDH, CRACR2B, AP1G2, SIX5, INAFM1, CEP290, TAFAZZIN, TMEM120A, PGGHG, NPIPB5, FKBP10, CNKSR1, PNPLA7, CABIN1, CRIP2, PLXNA3, SULT1A3, ZC3H3, WASHC1, RP11-382H24.2, PTMS, TLE5, PLEKHN1, DTX3, NIT1,
CCDC154, ARHGEF25, CLASRP, LZTS2, SSBP4, RABEP2, RP4-583P15.15, BRICD5, SAPCD1, NFIC, CACNB3, THY1, C20orf204, ZBTB48, C1orf159, AGAP9, PCED1A, PHYKPL, ANKRD26, MXD3, CFAP410, LRRC56, SHC2, SOX12, NPR2,
EFEMP2, SLC2A4RG, PRR22, ZBTB7A, VARS2, PARP10, PAQR6, KAT2A, CHKB, NSMF, MXRA8, SORBS3, CTD-2583A14.11, FHIP2B, RFNG, KCTD13, TNS2, TMEM259, WASH6P, MSLNL, ZNF467, NME4, PKD1, DCST2, STAG3L1,
PLXNB3, MSTO1, TWIST2, BAIAP3, CDH12P2, RARA, NFATC2IP, ENKD1, RAB24, MMP17, STAG3L2, CBARP, NME3, RP11-1264N5.1, FAM193B, STAT6, MTA1, RGL2, C20orf96, FBXO46, MGRN1, PERM1, AKAP8L, CPLX1, TMEM161A,
EVL, PLA2G4B, ZMIZ2, TRPM4, PIP5K1C, PAGR1, MFAP2, GDI1, SLC67A1, KDM4B, CH17-5A7.1, RP11-514P8.6, LCAT, ARHGAP33, MAPK11, FUZ, BDKRB1, RP11-274B21.3, WFS1, METTL26, GGA1, SLC25A29, FZR1, GOLGB1, RAD9A,
RP5-867C24.1, SAP25, SYMPK, TEN1-CDK3, HEXD, ADCK5, FAAP100, TBX3, TBKBP1, SGSH, RPS14P4, STK36, GEMIN8, TRABD, DNM1, SYNGAP1, MAST2, BGN, GABBR1, PA2G4P4, ENGASE, KRTAP5-9, NEIL1, AP000347.4, ARHGAP8,
RING1, SNAPC4, SEMA6C, WDR13, RNF187, C1orf35, CPSF1, DPP7, SF3A2, CFAP44, THOP1, GPSM1, IRF3, CYP21A1P, CASKIN1, GPATCH4, CRIPAK, RPS20P33, LIME1, CCNL2, SGSM3, AGAP4, CSAD, LTB4R, MTG1

Transcription factor: HOXC6 (homeobox C6)
